TG(20:3(5Z,8Z,11Z)/20:1(11Z)/22:4(7Z,10Z,13Z,16Z))
Homo sapiens, Harmonizome dataset HMDB Metabolites of Enzymes

Link: http://www.hmdb.ca/metabolites/HMDB51076
Set type: metabolite
Association: protein-metabolite associations by manual literature curation
Measurement: association by literature curation

Genes (34):
CPT2 MOGAT3 MOGAT1 CPT1B MOGAT2 SLC27A1 APOE CPT1A CETP CES1 APOB APOA4 LIPF LIPC PNLIPRP2 PLB1 DGAT2 PNLIP LIPE APOA1 LPL LIPA P4HB APOA5 CD36
MGLL PNLIPRP1 LIPG PNPLA4 PNPLA3 DGAT1 APOC3 CEL MTTP
